regulation of endocytosis
Homo sapiens, Harmonizome dataset GO Biological Process Annotations 2025

Any process that modulates the frequency, rate or extent of endocytosis. (Gene Ontology, GO_0030100)

Link: http://amigo.geneontology.org/amigo/term/GO:0030100
Set type: biological process
Association: gene-biological process associations from curated gene annotations
Measurement: association by literature curation

Genes (66):
- PICALM (phosphatidylinositol binding clathrin assembly protein)
- HIP1R (huntingtin interacting protein 1 related)
- MTMR2 (myotubularin related protein 2)
- ABCA7 (ATP binding cassette subfamily A member 7)
- HCK (HCK proto-oncogene, Src family tyrosine kinase)
- ABL2 (ABL proto-oncogene 2, non-receptor tyrosine kinase)
- LRSAM1 (leucine rich repeat and sterile alpha motif containing 1)
- CCL19 (C-C motif chemokine ligand 19)
- FGR (FGR proto-oncogene, Src family tyrosine kinase)
- RUFY1 (RUN and FYVE domain containing 1)
- RIT2 (Ras like without CAAX 2)
- TSC2 (TSC complex subunit 2)
- SCARB1 (scavenger receptor class B member 1)
- ABL1 (ABL proto-oncogene 1, non-receptor tyrosine kinase)
- PACSIN2 (protein kinase C and casein kinase substrate in neurons 2)
- SCAMP5 (secretory carrier membrane protein 5)
- HIP1 (huntingtin interacting protein 1)
- PRKD1 (protein kinase D1)
- CALY (calcyon neuron specific vesicular protein)
- GPC3 (glypican 3)
- EPHA3 (EPH receptor A3)
- SNX12 (sorting nexin 12)
- SRC (SRC proto-oncogene, non-receptor tyrosine kinase)
- MCTP1 (multiple C2 and transmembrane domain containing 1)
- PACSIN3 (protein kinase C and casein kinase substrate in neurons 3)
- SYT7 (synaptotagmin 7)
- C1D (C1D nuclear receptor corepressor)
- RAB4B (RAB4B, member RAS oncogene family)
- RUBCN (rubicon autophagy regulator)
- LETMD1 (LETM1 domain containing 1)
- PTPRC (protein tyrosine phosphatase receptor type C)
- CD177 (CD177 molecule)
- SNCA (synuclein alpha)
- CLIP3 (CAP-Gly domain containing linker protein 3)
- OPHN1 (oligophrenin 1)
- ZFYVE16 (zinc finger FYVE-type containing 16)
- DAB2 (DAB adaptor protein 2)
- STON2 (stonin 2)
- PTPN1 (protein tyrosine phosphatase non-receptor type 1)
- SYT12 (synaptotagmin 12)
- PLLP (plasmolipin)
- CD22 (CD22 molecule)
- LILRB1 (leukocyte immunoglobulin like receptor B1)
- SNX33 (sorting nexin 33)
- TFR2 (transferrin receptor 2)
- AP2S1 (adaptor related protein complex 2 subunit sigma 1)
- SMPD1 (sphingomyelin phosphodiesterase 1)
- SYK (spleen associated tyrosine kinase)
- CD151 (CD151 molecule (Raph blood group))
- SNX17 (sorting nexin 17)
- PACSIN1 (protein kinase C and casein kinase substrate in neurons 1)
- FLOT1 (flotillin 1)
- RAB4A (RAB4A, member RAS oncogene family)
- ITGAV (integrin subunit alpha V)
- LRRK2 (leucine rich repeat kinase 2)
- LGALS3 (galectin 3)
- APOE (apolipoprotein E)
- CDH13 (cadherin 13)
- STON1 (stonin 1)
- ARFGAP1 (ARF GTPase activating protein 1)
- RUFY2 (RUN and FYVE domain containing 2)
- ROCK1 (Rho associated coiled-coil containing protein kinase 1)
- CBLL1 (Cbl proto-oncogene like 1)
- LRPAP1 (LDL receptor related protein associated protein 1)
- SPHK1 (sphingosine kinase 1)
- DLL1 (delta like canonical Notch ligand 1)
